# PD233453

Organism: Homo sapiens
Source: Probes & Drugs

Targets (6):
- RORC (RAR related orphan receptor C): biochemical pActivity 4.95
- MEN1 (menin 1): biochemical pActivity 4.9
- MAPT (microtubule associated protein tau): biochemical pActivity 5.4
- ALDH1A1 (aldehyde dehydrogenase 1 family member A1): biochemical pActivity 4.4
- FFP: biochemical pActivity 4.8
- KMT2A (lysine methyltransferase 2A): biochemical pActivity 4.9
